Organism: Homo sapiens
Source: Harmonizome dataset DrugBank Drug Targets
Set type: drug
Association: protein-drug associations by manual literature curation
Measurement: association by literature curation

Genes (22):
- ALDH1A2 (aldehyde dehydrogenase 1 family member A2)
- ALDH1A1 (aldehyde dehydrogenase 1 family member A1)
- DHRS3 (dehydrogenase/reductase 3)
- RDH8 (retinol dehydrogenase 8)
- RLBP1 (retinaldehyde binding protein 1)
- RBP3 (retinol binding protein 3)
- RBP5 (retinol binding protein 5)
- RETSAT (retinol saturase)
- DHRS4 (dehydrogenase/reductase 4)
- CYP26A1 (cytochrome P450 family 26 subfamily A member 1)
- RBP4 (retinol binding protein 4)
- RDH14 (retinol dehydrogenase 14)
- RBP2 (retinol binding protein 2)
- CYP1A1 (cytochrome P450 family 1 subfamily A member 1)
- RBP1 (retinol binding protein 1)
- ALDH1A3 (aldehyde dehydrogenase 1 family member A3)
- RDH11 (retinol dehydrogenase 11)
- RDH5 (retinol dehydrogenase 5)
- RDH12 (retinol dehydrogenase 12)
- RDH13 (retinol dehydrogenase 13)
- RBP7 (retinol binding protein 7)
- LRAT (lecithin retinol acyltransferase)

Gene list: Vitamin A
A group of fat-soluble retinoids produced via metabolism of provitamin A carotenoids. Vitamin A is involved in immune function, vision, reproduction, and cellular communication. (Chemical Entities of Biological Interest Ontology, CHEBI_12777)
Link: http://www.drugbank.ca/drugs/DB00162
